Gene list: H3K9ac_Mesenchymal Stem Cell Derived Adipocyte Cultured Cells
Species: Homo sapiens
Database: Harmonizome dataset Roadmap Epigenomics Histone Modification Site Profiles
Set type: histone modification site profile
Association: gene-histone modification site profile associations by modification of histone near gene in cell or tissue
Measurement: histone DNA-binding by ChIP-seq

Genes (2166):
ELOF1, EPM2A, ERI2, GZF1, AREL1, WHRN, KIAA1549, L3HYPDH, H4C3, ABHD12, BASP1-AS1, FDXACB1, LOC100129361, DPCD, LOC100132352, ASB3, DRG2, BRAP, BPNT1, DAP, HOOK3, BBS9, BCL3, RIOX1, HCAR1,
BCL9, HDAC11, ERCC6L2, LINC00265, CXCL3, KRT7, C8orf33, FANCG, CH25H, MCM3AP, EPOP, FZD8, CD99P1, CCNO, LOC100131655, ARL6IP4, FN3K, ELP6, CACNB4, H2AC8, H3C7, MIR3180-5, KCND1, GUSBP5, LEKR1,
ATXN10, DNAJC28, CDCP2, MAP1S, FCHSD1, MIR1258, CNNM3, CPED1, DNAJC24, SMIM29, LSM5, EXOSC10, DIRAS3, DRAM1, MARCHF4, MIR199B, COMMD10, LRRC8C-DT, FAHD1, NOP53, ERAP1, AAAS, PUM3, GINS4, CCDC83,
HIP1, IDH3B, GOLGA1, CILP, ANAPC15, LSM14B, DHX40, CBX8, FEM1A, DENND4A, CPA4, GPATCH2, PIMREG, GGACT, MAP4K2, MDH1B, CASP10, LOC439994, CATSPERD, ARID2, HIP1R, FAM168A, ARK2N, ATP2C1, H2AC16,
HACD1, CEP78, HELZ, CENPBD1P, FEN1, TENT5C, BMPER, GRN, MESD, MIR4453, CCDC138, CHCT1, LOC389247, CCDC59, CSTA, FOXP2, CCDC167, GTF2H2C, CIP2A, GOLPH3L, ARIH1, GAK, ERLEC1, GDF6, LRRC23,
ART5, GRTP1, ATXN1L, EHD4, BUB1B, MFAP3L, BCL10, EIF2A, FIRRM, GPER1, ANAPC1, DCTN6, ARHGEF37, BCHE, DMGDH, FBXO3, BLVRA, CCDC149, HAUS3, EMC2, AMDHD1, ACACA, LOC643542, DISC1, EXO1,
DHODH, FMC1, ATP5IF1, KY, ARHGAP11B, GIN1, AKAP7, FAM47E-STBD1, MARK2P9, KLHDC1, KCNIP4, CACNA1A, HHIPL1, MALT1, DPF3, COPB2, CENPA, DNAJB9, CRYZ, CACHD1, GSTCD, LINC00526, LOC375196, HAUS7, MIPOL1,
DCXR, PRXL2A, AQP7P1, DECR1, ITPR1, ITGB3BP, LOC653653, MCM3, GTPBP10, DCP1B, CYP4F12, ANK2, COPS2, ASPHD2, DPY19L3, MIR4513, AOPEP, ARL2, LOC100131347, APOO, HMGN5, LRRC2, IGFBP6, LINC02817, DDX41,
CNPPD1, CYB561, GPR75, LCORL, EIF2AK4, CSNK2A2, CAPZA2, ALKBH6, SLC33A2, GOLM2, IKZF5, LRRC8E, KIF21A, CHI3L2, DHX38, ARL9, ETV7, DHRS7, ABHD14B, ADAM15, AP1S2, BRD8, DHRS4L2, LINC00467, CAPRIN2,
MED23, ABCG2, LOXL4, LOC285074, IMPA1, ATF1, BRME1, ITPA, JPX, LRRC20, UQCC6, FSAF1, HIBADH, GPR161, COIL, LOC100287042, BPHL, KIF2C, GIPC2, DGKD, COX4I1, KIZ, GSTT1, MBTPS2, BRAT1,
ERICH6, GNAI3, GTF2F2, BAX, DTX3L, FAM53A, AP3B2, LOC646999, CNTLN, HAUS6, FBXO9, EMC4, LOC399815, GPC1, ERN1, CDK20, KCNT2, ETAA1, FANCE, H2AC6, DPM1, MIR4453HG, GTF2H2C_2, SMIM26, DGUOK,
EDEM1, FMO4, MIR4741, KREMEN1, DPP3, ATF2, NIPSNAP2, IDS, COL16A1, CFAP36, RUSF1, AGAP3, RTL6, CHUK, MAP3K4, EMSY, ADCK1, E2F5, CABLES2, JKAMP, ICOSLG, KMO, CETN4P, MIR19B1, IFIT1,
CFAP300, LINC00102, BCAM, COG2, ANKRD13D, GBP1P1, CEP290, CASKIN2, MAP9, LOC100507462, MIR1248, DDX31, DOLK, ABCC2, ALDH3A2, AGO3, CHIC1, DLG5, CSNK1G2, ADGB, INTS12, LAMTOR4, MBD5, CYP4V2, CDC16,
MET, CPT1C, ITGA9, ANKRD26, GAMT, MIR107, CKAP5, GPR63, GRAMD1C, MIR4426, ECD, EIF2B5, ADAMTS3, CCDC180, CERK, HERC6, ECI2, CA5B, MBTD1, LOC100630923, FAM117B, ABCA15P, FREM3, ARHGEF28, MCMBP,
ASXL2, DUSP10, CHM, CEP70, ESYT2, AASDH, EIF5A2, ATRX, TWNK, FARS2, CCDC169, ACTR6, KICS2, CFAP263, EAF2, CNNM4, GBGT1, MIR210, ACADVL, CRTC3, GKAP1, CC2D2A, COL19A1, CEP135, FRG1BP,
CDC20, ODAD2, BOLA1, CFAP43, DENND6B, DEPDC1B, KBTBD8, CCT6A2P, CIT, ELAC1, MRPL58, LRRC8C, DOK6, EML5, PEX39, KLHL28, APRT, GIPC1, CENPE, BTBD8, BSN-DT, CLMB, MFSD2B, ATAD3A, CINP,
ANKIB1, ARHGAP42, AMZ2P1, EXOC2, SGF29, COL4A2, DIAPH3, CLDN11, C4orf36, EPB41L4A, BTBD6, FXYD5, DNAJC17, GSDME, E2F7, CNPY4, DBX2, CDC42EP2, MASTL, SPMIP4, KIF20A, GNL2, ANKRD49, MAPDA, CFL1P1,
FLCN, KLHL18, GALNT6, CMPK1, ADAM12, GLMP, GLYATL1, EGR3, LBX2, CYP2R1, EPM2AIP1, CMTR2, GPR137C, CDH24, LMBR1, FRMPD1, FAM184A, HNRNPA1L2, KRABD4, BAD, ALPK1, ANKRD36B, EBPL, BRD3OS, LARP1B,
CPA6, ENO4, HLTF, GNPAT, BTAF1, LOC100505715, CCDC22, CRYL1, HNRNPH3, BDH2, EXOC6B, KLHL3, CCDC191, DPYSL2, GUCY1A1, MCC, TRIR, KLHL25, GM2A, ENDOG, DEMA1, HLX, CSRP2, CYB5R4, ASH1L,
CYBA, BRCA2, ERP44, ALKBH1, ATP7B, CATSPERG, CFAP299, IGF2R, DPH6, CAP1, KIF4A, DDHD1, ARL8A, LOC100289656, DNAAF9, HELLS, MBD3, COMMD1, COL14A1, FAM161A, CARF, ATP6V0E2, LOC100506474, MAP6, KCTD5,
ILF3, MIR4505, EFHD1, LOC100379224, LINC00240, MIR4497, CMC2, LRRCC1, CWC25, COL11A1, FAM174A, BMP2, LOC643339, DONSON, MICOS10-NBL1, MACROD1, STEEP1, ACVR1, FOLH1, MEX3C, IGF2BP1, KDSR, ATG4C, ENY2, KLHL13,
CCT5, FAM171A2, ACO2, GMPR, LONP1, ANAPC11, LOC389033, KLHL33, CLDN12, KIF18B, CHAF1B, ASAH1, DIS3, DNAJC18, HELZ2, APOA5, EMCN, TMEM267, IGF2BP3, EFNB2, PCOTH, DZANK1, HLA-L, MAGED1, C15orf62,
INPP5A, ABHD14A, LOC728024, INO80, BCO2, CDC26, ALKBH4, MANSC1, LOC441666, LRRC49, KCNS2, APBB1, GAS2, FAM161B, MFN1, POPDC1, CDYL2, DYNC1LI1, GATB, AFTPH, ASF1A, MIEN1, ADAM23, GLI3, MCMDC2,
BTBD10, FKBP8, GGCT, TIMCC, DNAAF8, INTS3, LOC100506085, ALG6, CCT6B, ESR2, METTL14, BUB1, KLHL23, CANX, FGFBP3, CIRSR, MBOAT2, MICAL2, LOC646762, ERGIC3, ADSS1, PAK6-AS1, CCDC181, ENPP5, MARCHF2,
LOC441242, DZIP3, CDK14, BTN3A2, C1QTNF2, MIF4GD, LACTB, BORA, CRADD, GRK6, CORO2A, FAM156A, ALDH6A1, ADH4, EDEM3, ACAD11, C12orf60, CRACR2A, BBS2, MIR2682, DLAT, MFSD6, DESI1, CFAP161, DNAL4,
BDKRB2, CD99L2, MIR4776-2, PRECSIT, ABT1, C16orf46, LGALS17A, DTD2, LRRC8A, IQCB1, FAM174B, CCBE1, LRTOMT, EIF5B, KCNK1, LINC00114, BRWD3, H2BC8, C18orf54, GMEB1, KIAA0319, DMXL1, CEBPZ, FBXO27, RETREG3,
LINC00028, ARL2-SNX15, KLHL26, C2orf42, EPB41L3, HIVEP2, INSR, SELENOI, KIF6, ISOC2, ATP9B, CCDC38, LTA4H, CPVL, AIDA, GTF3C6, APPL1, LRRC1, LIG1, CREB3, CCDC134, CARD8-AS1, IP6K1, CMSS1, CERS4,
MIR18A, GTF2IRD1, FOXN3, CENPL, MCCC1, ELP3, IFT74, CNKSR3, HSD17B10, LOC100126784, ABHD17A, DHX34, MARCHF7, CREB5, DHRS3, COA1, DIRAS2, FAM131B, COA4, GALNT16, HSPH1, MED30, GCC2, FAM24B, LOC652276,
KCTD14, DEPDC7, FLVCR1, AP3M1, PLAAT1, IFI27L2, CTDSPL2, AFAP1, BST1, COX5B, MELTF-AS1, ANXA4, NIBAN2, COPS6, CCDC150, MIR4683, H2AX, GSK3B, CDK1, GEMIN6, CD83, INKA1, DAGLB, C9orf40, COL27A1,
EXO5, ETNK2, ARSK, ICAM1, EZH2, PCLAF, H2AC20, CDC40, BZW2, CIMIP6, IFIT3, MED10, COG1, CCT6A3P, ACRBP, KLHL41, GALNT5, ARPC3, BCLAF1, GALK2, LRRIQ1, APOOL, ZNG1C, CCDC28A, DBF4B,
MIR155HG, FBXL6, CKLF-CMTM1, FAM86C2P, CIAPIN1, DYNLT3, CDK5RAP2, LMNTD1, CCND3, FYB2, EFCAB7, KMT2C, IFT20, IQGAP1, FRAT2, C1S, LOC100289230, HRAS, IRF1, ANKHD1-EIF4EBP3, GLIPR1L2, MIR2116, MED18, FAM86EP, FAM149B1,
CEP19, FUCA1, MDH2, H2BC21, FBLIM1, ANKS1B, FLI1, MGMT, DTNB, METTL3, LINC00235, C17orf75, KPNA2, DCAF5, GOLGA5, DDX10, MCM6, ERCC8, AKAP10, GBP3, IGSF9, LOC643923, HEXA-AS1, CHORDC1, LARS1,
ASF1B, CTSC, KTN1-AS1, HMOX2, CDKL1, CMC1, HIRA, SLF2, CCDC144BP, CPSF1, BORCS8-MEF2B, GPX7, BRINP2, GAREM1, GTF2F1, KIAA1671, NHSL3, KLC1, DICER1, DOK4, ACCS, ACBD5, FAM78A, CCNQ, ANKRD9,
JPH1, BCL7B, MATN2, MAPKAPK5, EML6, FBXO5, LINC00324, CDKAL1, CYFIP1, LMF2, IDH3A, C5orf52, CAGE1, CARD19, LOC100287944, HELB, DLG2, METTL13, CLCN4, ARGLU1, CADPS2, MED7, COMMD4, HDAC8, MIR2277,
GSPT2, DHX30, FHIT, KIF16B, ODR4, MIR3136, MCCC2, HAR1B, DAPK2, METTL25, CYP4X1, APH1B, DDIT4L, CPS1, LIN7A, GBP4, KDELR3, CCDC121, MBD6, ISY1, EEF1E1, AGPAT4, FOXP4, CEP85, AASS,
ADK, FGD6, LOC100133091, CDC20B, EEIG2, ARHGAP23, GDE1, KRCC1, BAHD1, ADAM32, CCDC102B, ANXA7, MAGI3, KIF3B, ACTC1, GGPS1, MAN2B2, F10, CBY1, AP1B1, FTCDNL1, MAVS, KAT2A, CAMK4, RMC1,
GTF3C4, BHMT2, FAM117A, GAP43, KLHL22, DCP2, HPSE, CYB5R2, ARHGAP6, FCHO2, KIF27, GTF2E2, C11orf65, LIG3, CEBPB, DNM1P46, CUL3, INPP5E, KIAA1958, METAP1D, FZD1, LRRC4C, CLCA2, LOC93622, CRELD2,
LOC100131691, KCTD8, CLCC1, FAAP24, DNAJC7, APOBEC3D, BCCIP, KRAS, CSNK1G1, MCPH1, DRC11, LYSMD2, ACP3, MAST3, ANKMY2, AGAP1, ADAMTSL3, HCST, TAFA5, CTDP1, KRABD3, CXCL5, GAS2L3, DNAJC10, ATG9A,
DFFB, ZBED11, LOC283922, DAW1, FRK, COX16, FAP, CHMP3, INVS, ENOSF1, ARID5B, ASB1, CEP152, CAMK1D, RADX, MIA2, FBXW8, RAMAC, CDC42SE2, GPR155, CYP27A1, KATNIP, BMAL2, COX7A2, FAM162A,
DHX57, CEP55, COL4A5, CACNB1, DOCK6, ATP8A1, CFAP418, ARHGAP22, ICMT, ACP1, FPGT, BTN3A1, LPGAT1, ACTL6A, ABCC4, IST1, ALS2CL, BMPR1A, ISM1, BLZF1, ARHGAP33, MAML1, CFAP410, CABCOCO1, LOC391322,
SACK1H, MED14, IL17D, MIR4693, HLA-H, FAM24B-CUZD1, CEP72, LOC100289495, DARS2, MIB1, HSD17B14, ADPGK, DLGAP5, MIR4748, MAP2K1, BTC, AGRN, LYRM4, CFAP57, FCSK, ARSA, BTBD2, BMI1, H2AC25, HMGN2,
INPP4B, FRMD3, FANCA, FSBP, FGF13, BRSK2, COMMD2, LOC153684, CEP44, GINM1, H2AC15, MIR4664, CUL7, CDKN2A-AS1, MIR320A, CLPTM1L, LOC100288974, ANKRD50, GREB1L, ALMS1, HSCB, CAPS2, LOC100506472, HDHD3, TENT5D,
ADAM22, CRCP, MAPKBP1, ERBB2, ICA1L, COL4A1, CMPK2, GAA, ASXL3, LINC00339, MELTF, LINC00482, EEF2KMT, C19orf44, HSD17B7P2, FBXO45, CRLS1, ARMC10, AP5M1, BTBD9, TSLIG3C, CORO1A, ATG10, CNTN1, ATP6V1D,
FOXO4, CHCHD7, APTX, AARD, GDAP1, CELSR3, MIR4746, ARL6IP6, ABTB2, CXCL12, DCAF11, DPY19L1, ADORA1, MIR1470, APOBEC3B, GNAQ, ARL6, H2AZ2, GART, ARHGAP5, BRF1, ASNS, IPMK, ATF6, BASP1,
CSPG4, IRAK1BP1, GPX8, LOC100652768, BMS1, IPO4, ERBB3, LCMT2, CD1D, MED4, CARMIL3, DAAM2, CLYBL, CACFD1, DIAPH2, MAGI1, FBXO47, HDAC1, EEF1AKMT2, ACBD6, CSGALNACT2, ABHD14A-ACY1, INTS1, C1QTNF1, KIAA1143,
MIR4251, AGO1, DACT3, FTO, KLHL42, WASHC2C, ESD, MAN1A1, PRORP, CORIN, INAVA, ACOT7, MIR17, KDM1A, BMPR2, INHBB, GALC, CAMTA1, FLNB, CCDC61, CYB5B, LRBA, MED16, LRRC41, ISY1-RAB43,
ARHGAP5-AS1, MEX3D, ERBIN, CCRL2, SLC71A1, DGCR6L, CNNM2, LOC642846, DYNLRB2, B3GLCT, DPY19L2P2, BAP1, MANBA, MCM2, SPEN-AS1, AGMAT, CNOT6L, DPP9, SLC71A3P, IRAK4, HAUS5, LAPTM4B, CCDC170, VEGFD, BRF2,
ERMAP, MARCKSL1, CIB2, MIR3193, MIR3155B, ATM, CCM2, COPZ1, LPIN1, COQ7, FGL2, FAM149A, ATRN, LAMA3, EGLN3, CYB5R5, COL13A1, LOC257396, CLASP1, GLB1, ACVR2B, FCF1, CEP76, AQR, DLG4,
CEP89, EXOSC5, LOC100287015, LYNX1, DNAAF4-CCPG1, CTTNBP2, AAGAB, ATMIN, BRMS1, H2AC11, CHRAC1, LOC152225, ABLIM2, ANKRD44, BLM, GAN, CCDC184, FRMD8, ARHGAP26, CSTF2, GNB1, LYPLAL1, IER2, CENPP, CASP12,
BICD1, DCUN1D1, CKMT2, LRGUK, LRP4, HSPA6, HCG25, COX20, C3orf70, GTSE1, CXCL6, AP3S1, MIR4707, IFT22, ARMH4, DGKI, IQCH, MEIS2, DUT, COX11, HNRNPA1P10, FAHD2A, EEF1DP3, DHRS4L1, KRABD1,
HS1BP3, ADGRL4, CCNK, LOC728392, LOC100288181, ADAM19, MGC12916, ABLIM1, SANBR, ABHD17B, YJU2B, DOCK7, LOC100506469, FRZB, CLEC6A, ARHGEF10, CLN6, VPS50, LRRIQ3, LIN7C, ASXL1, KCNIP2, GDF10, GHR, CPNE8,
COL15A1, LINC00574, COL25A1, GYG1, GNS, B3GALNT2, CLIP2, KCTD13, CCDC34, MERTK, GALM, LOC100289561, C4orf51, BIRC3, LRCH1, L3MBTL1, FASTKD2, KCNJ2, CDCA5, DCTD, DHRS13, DIP2C, GPALPP1, FDPS, ITGAV,
LRRN3, DUSP19, ITSN1, CSTPP1, H2BC18, KPNA5, ANKLE1, INO80D, ITGA1, LGR5, KIFAP3, ATP5MG, BEND6, CCDC171, AAMDC, CDK19, LOC150776, IRF2BP2, EIF3H, LOC728819, ENPP1, FAM185A, GALT, C22orf23, ARID4B,
C3orf80, DUSP3, TEPSIN, SVBP, GTSE1-DT, IBTK, EHD3, ALDH5A1, AURKA, FANCL, CDPF1, CRAT, AMZ2, IL21R, DNM3, HOGA1, DMKN, C11orf58, DNAAF11, CAT, LRRC28, GSTA7P, ASPSCR1, CCNT2, COL23A1,
ASNSD1, MED6, LOC220729, GLO1, DCLK2, SLEAR, AK2, CCT7, CAPN15, LPCAT4, GPR156, H2BC11, METTL5, AP1S3, CPD, ACTN1, CFAP61, CHD6, MANEA, CSRNP3, CDC5L, ATP6AP2, FMO5, MAP3K5, FAM66B,
CCDC137, EXD1, ATP5MC2, CLOCK, CYSRT1, DDX46, ANKDD1A, HSPBP1, DNAI7, STUM, IFI30, C8orf48, ADAMTS19, HECTD3, MAIP1, HECTD4, M6PR, LRIF1, LINC00685, GIMAP2, FDX2, SLC67A2, GEMIN4, LONRF1, GLS,
INTS4, GSDMD, MIR4634, CYP46A1, DDO, KIF20B, ERAL1, EIF2B2, ATP6V0A1, CENPO, KBTBD2, HSD17B7, CASS4, LDOC1, MIR1292, ELMO2, BDNF-AS, CBL, ABCE1, BTN2A1, ABITRAM, LARS2, AP2A2, CUL4A, LIPT2,
C5orf63, LNPEP, GLT8D2, EOLA1, ALG12, ABAT, LIPT1, GREM1, CFAP44, LOC100506844, KRTCAP2, GADD45G, ETFA, HEATR5B, ZNG1E, CCDC86, FAIM2, FHIP1B, FMOD, ANKRD11, SHFL, DTWD2, ANAPC10, FERMT2, BTN3A3,
GRAMD1B, CXorf58, EIF2S1, CDCA7, FLII, EFHC2, FAM86C1P, AIG1, ALG2, FAR1, FGF14-IT1, BLVRB, FGF18, COPB1, DNAH14, MIA3, GALE, DUSP23, ANKEF1, CA14, ITGB7, DPP8, AGTPBP1, CNKSR2, ABTB1,
LGMN, FAM124A, KTN1, DMAC2L, ADSS2, CAMKMT, LIMA1, KATNAL2, AKAP5, EEF1G, ENPP4, CENPF, FGF22, GATA6, ENPEP, CCT2, PATJ, NDUFAF8, HACD4, FANCM, CT62, VCF2, CLCN5, KRIT1, LDHB,
H2BC4, INTS8, FIGNL1, BMPR1B, IRX3, AP4S1, CCR1, RNF32-DT, HMGCL, TMEM94, LOC643387, LPIN3, ABCD3, GDF5, FBXO7, CTSO, CERT1, MIR4256, KDM3B, DMAC2, MID2, C1orf53, DCK, ATP2B4, AGK,
CMTM4, IL15, ARAP1, ME2, GMDS, MAPRE3, FMNL3, AIRIM, MBLAC1, GRPEL1, DOLPP1, ANKRD29, CETN3, LOC100128398, BRCA1, CD274, GAL3ST4, GPR107, ACOT1, GK, LRCH2, MBLAC2, HSPA12A, KLHDC4, DNAJB14,
EEF1E1-BLOC1S5, BCAS2, LPAR4, ADH1C, GPS1, MAN1A2, CABYR, ARHGAP11A, MARVELD1, ANXA3, CITED1, CYP2U1, COL8A1, MGC72080, AHI1-DT, FYCO1, LOC730102, BMS1P4, ZNF875, HAUS4, MALSU1, C18ORF21, CHRNA5, ANKRD28, METTL1,
MCM4, B4GALT6, GINS2, AK8, CNPY2, RIPOR3, CYTOR, CHCHD6, GMNC, DHDDS, LMAN2L, KIF11, DDX47, HDDC3, GAS7, ANP32B, LYSMD3, CCDC169-SOHLH2, MARK4, TRMO, GDPD5, LOC100507373, LOC645513, TEDC1, ATP11B,
AKAP1, HEMK1, IL12A, GGH, ALG8, GALNT11, EFL1, AFMID, LIN9, LHCGR, AGBL4, FMNL1, HNRNPA1, C4orf33, GON4L, HAGH, LZTS2, CAV2, MIR210HG, DNAL1, LRWD1, HECTD2, ITCH, LOC643733, DDX12P,
DDX51, LPCAT3, ING4, AGPAT3, CHDH, MBOAT1, MED12, COPS5, ANKRD36, BUD31, INIP, GSTM5, FBXO6, LOC100288846, LYRM2, CEP97, ILDR2, HDHD5-AS1, KIF9, ERCC6L2-AS1, GPR75-ASB3, EFCAB6, AQP11, ING3, DNAH6,
MIER3, MEG3, EXOC5, GPN1, EEF2, ADPRH, RIGI, LOC100134868, CES1P1, QTMAN, C12orf43, BCKDK, ERO1B, EFCAB13, CCDC43, AMIGO1, GOT1, GMPPA, ATAD1, FAM66C, ENSA, CHD3, CLIP1, FKBP10, CHST14,
CDS1, GPRC5C, HDHD2, CTNNBIP1, KCNAB2, CDC23, BICD2, DHX33, LOC728323, DDX27, METAP1, DYNLRB1, DDX60, C5orf34, ANKFY1, EXT2, ACP6, CCDC81, BCL2, CA11, EIF2B3, ATP1A2, AGT, CDKN3, DGCR6,
BAZ1B, COMT, ENTPD3, ALDH18A1, CDA, GATAD1, PLAAT5, SPINDOC, FKTN, ARHGAP19, PRDM10-DT, ATP6AP1, COPG2, FLYWCH2, EMC8, BCKDHB, CLUHP3, ELOVL4, LOC728613, FBXO25, HYAL3, LARGE1, C17orf107, ENC1, KIF3C,
CMTM8, LRRC75B, CCDC24, GSTM2, CHLSN, GADL1, ABHD6, KIF15, ACSF2, CYB5D2, BORCS8, APLP2, IFT81, KIF3A, L2HGDH, GNPDA1, CPT2, HS2ST1, DOCK1, EPC1, GIT1, FNDC8, LYN, EPCIP-AS1, LRP11,
CYB5R1, CC2D1A, DTNBP1, EIF6, LTBP3, EXPH5, APBB2, EXOSC9, IL17RB, MEMO1, HP1BP3, MIR19A, BLNK, C1RL-AS1, CENPW, CKAP2L, HAX1, MAPKAP1, ARPC1B, BEND5, METTL26, AUNIP, GINS3, AMER1, CENATAC,
GGN, CFAP221, CCNE2, C3orf52, KIF13B, DDX11L2, ALYREF, DGLUCY, FLVCR1-DT, GUSBP4, MAGEH1, BBS5, JMJD1C, H2BC5, ELP1, LOC284009, HERC3, DNAAF1, GDAP2, CEBPD, EPHA3, H2BC26, ELMOD2, CAMSAP1, LOC100270804,
ADAMTSL5, EXOC8, EDNRA, EEF1AKMT3, ARHGEF18, HMMR, DHRS11, ATP10D, CHRD, MGAT4A, IRGQ, GNA14, ETFRF1, GLUD2, JPH2, CENPK, ECT2L, MDK, DBT, EXD3, BCO1, HOXD1, FAM27C, CCNB2, ANKHD1,
HCG11, ACP2, LOC389765, GPM6B, FUZ, BRMS1L, INGX, DNPH1, DPY19L2, CFAP206, AGPAT5, ATG5, HADH, C21orf58, MAPK14, B3GALNT1, EME1, CD9, METTL18, CCDC66, FASTKD3, CFAP144P1, ARV1, BLTP2, MIR4708,
ERLIN2, MATN3, FMN1, ITM2C, VMA22, MEGF9, MIR3921, ARID3B, CARD9, CTU2, LDLRAD3, LOC100130987, CHMP1A, GPC2, FLJ36777, DNALI1, DHRS4, CC2D2B, DDX11, GPR162, FOXP1, FLJ30679, GCA, DET1, CLEC14A,
BANK1, FBXL19-AS1, CHMP1B, FAN1, JOSD2, ABR, MED9, ABCA7, LGALSL, MIR34A, DYNC1I1, GMEB2, COL24A1, DIS3L2, FRAS1, ARFRP1, ACADL, MIR4709, APH1A, KLF13, CSRNP2, COX6A1, C5orf22, FBXL9P, LOC339807,
CYP4B1, HSPA4, ADRB2, PRXL2B, HES1, GLI4, GAPVD1, FPGT-TNNI3K, HDAC9, WASHC2A, DSG2, EBP, CPOX, DIP2A, ACY1, ABL2, LOC100499484, MAOB, BCAS3, LINC02872, CGNL1, MICOS10, ESPL1, CCDC74A, BBS12,
HELQ, CCDC157, HEATR5A, MARCHF5, CRISPLD1, VIRMA, ERP29, TOP6BL, LAMTOR2, ASAH2B, LOC148413, SPACA9, DPY30, BGN, LOC344967, FAM81A, CHMP5, IFT27, GPATCH11, GOPC, LINC00652, GUSB, ITPK1, CBR4, HPDL,
HERC5, AMACR, CISD2, EDC3, ALG11, ATE1, FANCF, LZTFL1, CDC14A, KDM7A, COL4A6, HMGN3, GLE1, ZNF473CR, LHPP, GNPTAB, FBXO2, ECHDC3, CRELD1, WASHC5, ARHGAP19-SLIT1, GLTPD2, CHMP2B, MEX3B, INPPL1,
KCNK2, JCAD, ENAH, DAGLA, CCDC163, GGNBP2, ASPHD1, KANK1, DDX18, HACE1, LOC389705, MIR20A, LOC100288069, CTNNBL1, CLN3, FAM76B, CDK15, GNPTG, CCL2, ACAD10, DCTPP1, RUBCNL, ASTE1, ABI2, HPGD,
CHAC2, CACTIN-AS1, C9orf163, KIAA0586, A2M, MIR1284, DENND2C, CAP2, CHST10, GTF3C5, FANCI, DNAH3, MAPKAPK5-AS1, CIZ1, IMP4, KLHL30, KDM6B, EXOSC8, MAPT, INTS15, EP400, DSCC1, EID3, ABCB8, CCT4,
KLHL2, FAM229B, AADAT, MIR4684, LOC554223, POU2AF3, FANCC, FKBP5, MIR4713, FAM167B, ZFTA, CDKL2, MAP2K6, ADGRG6, IDNK, AK7, LRRK2, KCNG1, LOC100128531, GPAT3, MIR152, HSPE1, LDAH, ADGRL1, GABPB1-IT1,
NHSL1-AS1, ERLIN1, EBAG9, LY6K, RTL10, IL20RA, CRIPT, ARL1, LOC286189, HENMT1, CD40, MISO1, CGRRF1, ERMP1, LOC647323, CENPS, DYRK1B, ACSL4, COQ5, FRY, GRIPAP1, ENOX1, AARS2, HSDL1, CDH2,
FTSJ1, KCNK5, METTL2B, CRPPA, HAS2-AS1, DNAAF5, GLRB, LOC100505666, F11R, F2R, LOC728752, EPSTI1, MICU2, LOC284632, GGTA1P, GNL3L, COMMD8, HEPACAM, ANKRD53, DRD1, TAFA2, DNMT3B, ERCC3, XTBD1, ANKRD27,
COG7, CCNF, CEP104, AAK1, ATG3, MED11, ADAMTS9, CKLF, FBXL13, COMP, AURKB, CXXC1P1, LYRM9, MIR34B, TOGARAM1, CTH, BEX4, GLT8D1, CFAP70, ATIC, ADM2, ECM2, KIF14, ACER2, COPRS,
MINAR1, CHD8, ACSM3, CHN2, GTF3C1, CAPNS1, FKRP, KDM1B, CCNL2, AMIGO2, DHFR, NICOL1, SLIRP-OT1, CNOT10, LOC644145, MAD2L1, GET4, CARD10, MACROD2, ARL5B, ABCB7, GNE, CIMIP5, CHFR, C11orf24,
GNPDA2, HMGB2, HSPE1-MOB4, CENPS-CORT, CCDC39, CEP131, DENND3, AQP3, LOC644656, DUSP18, CDK16, CPEB3, HEXA, EIF3I, HYKK, CCNE1
